Organism: Mus musculus
Source: CellMarker 2.0
Tissue: Interfollicular epidermis
Condition: normal

Marker genes (2):
- Krt1 (keratin 1): experiment (PMID 34358453)
- Krt10 (keratin 10): experiment (PMID 34358453)

Cell type: Differentiated interfollicular epidermis basal cell, Interfollicular epidermis
Papers: Troy/Tnfrsf19 marks epidermal cells that govern interfollicular epidermal renewal and cornification. Stem cell reports 2021 (PMID 34358453)
